Transcription factor: PITX1 (paired like homeodomain 1)
Species: Homo sapiens
Database: ChEA3, Enrichr query co-occurrence library
Content: the 300 genes that most often appear with the factor in gene lists submitted for enrichment analysis

Co-occurring genes (299):
AURKB, BHLHE40, OSER1, FOS, DDR2, COL1A1, NCOA3, CSTB, FOXC1, SOX9, PTP4A3, NR2F2, KLF4, TINAGL1, LRIG1, GDF15, COL5A1, FOXA1, PITX2, PXDN, IRX3, EGR1, EEF1A2, TFAP2A, KRT19,
SLC7A5, TGFBI, LEF1, TBX2, NR2F1, MRTFA, CEBPB, MYC, ADM, SIX1, VSIG2, SIM2, GATA3, REXO2, ALDH1A3, CRABP2, HOOK2, ELF3, ATF3, MLF2, EGR2, KRT8, MECOM, HSPB1, TBX3,
CYP1B1, SLC16A3, SOX4, EPAS1, TNC, MMP9, FSCN1, FOXD1, GJB2, PLAU, JUN, THBS1, HOXA5, SERPINB8, CDC20, MSX2, PLK1, CEBPD, IGFBP3, BIRC5, MEIS2, KRT7, ID2, PRDM1, HOXA10,
CDKN1A, IGFBP2, FN1, COL12A1, WNT5A, FLNC, CHEK2, CXCL10, CNTN1, CDKN2A, MSX1, TWIST1, DSP, VCAN, SGK1, TOP2A, FHL2, PTGS2, POSTN, FOSL2, IGFBP5, PAX9, KLF5, HOOK1, MKI67,
CDH11, ID3, TK1, FOXQ1, HOXC10, ID1, CELSR1, ANXA1, H19, EGR3, LOXL2, SFRP1, DUSP12, GATA6, COL1A2, CAVIN1, NUSAP1, CCN1, LPAR1, CDH15, FST, MAFB, TXNIP, PTTG1, RRM2,
ZIC2, RUNX1, NEURL1, LHX2, PCDHB16, EFEMP1, P4HA2, DKK1, BMP2, TSKU, DLEC1, IGFBP6, HOXC4, EFNA2, NUPR1, F12, TACSTD2, IER3, CXXC1, STC2, SOX11, INHBA, JUNB, LAMB3, PPARG,
CD44, HMGA2, S100P, FOXF1, GATA4, FOXM1, DNPEP, LAMC2, ZBTB16, NDRG1, SMAD3, EGFR, BMP4, ITPKA, EDN1, DDIT4, CDK1, DUSP6, LAMB1, KIF26B, EMP1, IGF2, ACTN1, AHNAK, GPRC5A,
COL5A2, EBF1, MELTF, CITED2, KCNMA1, ADAMTS1, CCL2, CDT1, PLPPR3, SLPI, GPX3, ID4, MT2A, MEIS1, HOXB7, NPRL3, SERPINE1, SLC2A1, SIX2, CCND1, IRX5, PHLDA1, SNAI2, PRNP, PHLDA2,
LMNA, FGFR3, CTHRC1, CCN2, SERPINE2, STAT1, PHGDH, H2AX, NFIL3, FBN2, EHF, UBE2C, ETS1, CXCL12, S100A11P1, GATD3, ACTA2, TFAP2C, ASIC2, SLC7A11, FOSB, SDC1, CFD, TBX1, MYBL2,
BMP7, VDR, COL3A1, RAB25, MELK, DCN, ZFP36L1, FOXF2, POLR2D, S100A6, KIT, HMGA1, PDGFRA, EGLN3, FOSL1, CAV1, CDKN3, TIMP3, NFIB, COL2A1, PLAUR, NFIX, PXMP2, HOXC6, AQP3,
HOXA9, SOCS2, ZMIZ1, NR5A2, HOXC13, CXCL14, IGFBP4, SMAD7, RGS2, FANCA, GINS2, NFIA, DPYSL2, TBX4, FOXA2, SMIM29, CPA4, S100A10, HHAT, PKN1, IRS2, UHRF1, CEBPA, NNMT, CCNB2,
OTX1, MNX1, BCL11A, ST3GAL1, LOX, PDLIM7, POLR1G, PMEPA1, ASS1, MYB, PBK, FABP5P1, TBX15, DLK1, SPOCK1, ADA, IRF1, DLGAP5, LMNB1, JPH2, PCDH7, CENPF, ESR1, EPCAM
